GO term: positive regulation of interleukin-33 production
Species: Rattus norvegicus
Database: Gene Ontology annotations
Description: Any process that activates or increases the frequency, rate or extent of interleukin-33 production.
Identifier: GO:0150129
Parent terms: is a positive regulation of cytokine production; is a regulation of interleukin-33 production
Regulates: positively regulates interleukin-33 production
Aspect: biological process
Evidence codes: ISO sequence orthology

Genes annotated directly (1):
- Tnf (tumor necrosis factor): acts upstream of, ISO
